# cellular response to vitamin B1

Organism: Homo sapiens
Source: Gene Ontology annotations
Aspect: biological process
Evidence codes: IEA electronic annotation

Any process that results in a change in state or activity of a cell (in terms of movement, secretion, enzyme production, gene expression, etc.) as a result of a vitamin B1 stimulus.

Genes annotated directly (1):
- MDM2 (MDM2 proto-oncogene): involved in, IEA

Identifier: GO:0071301
Synonyms: cellular response to thiamin; cellular response to thiamine
Parent terms: is a response to vitamin B1; is a cellular response to vitamin; is a cellular response to alcohol; is a cellular response to nitrogen compound
